blistered WBPhenotype:0000025
Caenorhabditis elegans, WormEnrichr library RNAi Phenotypes WormBase 2018

Set type: genes associated with a phenotype

Genes (55):
grd-7, rpl-23A.2, grd-1, doxa-1, duox-2, cdk-1, dph-2, ego-2, egl-43, cdc-48.1, tsp-15, prp-21, Y57G11C.31, bli-5, vha-15, garr-1, C25H3.7, Y48G1C.8, mlt-7, bli-2, mtm-3, ifb-1, cuti-1, etr-1, mrp-5,
ant-1.3, ztf-3, col-80, col-79, bli-1, srpa-68, mig-6, bli-3, F53G12.4, capg-2, col-39, gtf-2H1, prp-19, ncbp-1, smo-1, fkh-6, stim-1, clr-1, ptr-3, chtl-1, scc-1, rab-10, txdc-9, lag-1, F55F8.2,
smc-3, F53G12.18, cdc-42, ect-2, npp-9
